# pontocerebellar hypoplasia type 1E

Organism: Xenopus laevis
Source: Alliance of Genome Resources disease annotations
Evidence codes: IEA electronic annotation

A pontocerebellar hypoplasia type 1 characterized by onset shortly after birth of severe hypotonia and respiratory insufficiency with most patients dying within weeks of birth that has material basis in homozygous or compound heterozygous mutation in the SLC25A46 gene on chromosome 5q22.1.

Associated genes (2):
- slc25a46.S (solute carrier family 25 member 46 S homeolog): implicated via orthology, IEA based on SLC25A46 (Hsa)
- slc25a46.L (solute carrier family 25 member 46 L homeolog): implicated via orthology, IEA based on SLC25A46 (Hsa)

Identifier: DOID:0112330
Synonyms: PCH1E
Parent terms: is a autosomal recessive disease; is a pontocerebellar hypoplasia type 1
